SLC50A1
Homo sapiens, miEAA, miRTarBase mature

microRNAs (2):
- hsa-miR-124-3p
- hsa-miR-331-3p
